GO term: ethanol metabolic process
Species: Rattus norvegicus
Database: Gene Ontology annotations
Description: The chemical reactions and pathways involving ethanol, CH3-CH2-OH, a colorless, water-miscible, flammable liquid produced by alcoholic fermentation.
Identifier: GO:0006067
Synonyms: ethanol metabolism
Parent terms: is a primary alcohol metabolic process
Child terms with annotated genes: ethanol catabolic process (12)
Aspect: biological process
Evidence codes: IDA direct assay; IEA electronic annotation; IEP expression pattern; ISO sequence orthology

Genes annotated directly (3):
- Adh4 (alcohol dehydrogenase 4 (class II), pi polypeptide): acts upstream of or within, ISO
- Adh7 (alcohol dehydrogenase 7 (class IV), mu or sigma polypeptide): involved in, IDA PMID:10829036; IEA
- Aldh2 (aldehyde dehydrogenase 2 family member): involved in, IEP PMID:28688179

Further genes annotated to more specific terms (10):
- Acss2 (acyl-CoA synthetase short-chain family member 2)
- Adh1c (alcohol dehydrogenase 1C (class I), gamma polypeptide)
- Adh5 (alcohol dehydrogenase 5 (class III), chi polypeptide)
- Aldh1a7 (aldehyde dehydrogenase family 1, subfamily A7)
- Aldh1b1 (aldehyde dehydrogenase 1 family, member B1)
- Aldh3b1 (aldehyde dehydrogenase 3 family, member B1)
- Sult1a1 (sulfotransferase family 1A member 1)
- Sult1b1 (sulfotransferase family 1B member 1)
- Sult1e1 (sulfotransferase family 1E member 1)
- Sult2a1 (sulfotransferase family 2A member 1)
